Set: Frontometaphyseal Dysplasia
Species: Homo sapiens
Database: Harmonizome dataset DisGeNET Gene-Disease Associations
Description: Frontometaphyseal dysplasia (FMD) is a form of frontootopalatodigital syndrome (see this term), characterized by anomalous ossification and skeletal patterning of the axial and appendicular skeleton, severe facial dysmorphism and conductive and sensorineural hearing loss. (Orphanet Rare Disease Ontology, Orphanet_1826)
Link: https://www.disgenet.org/browser/0/1/0/C0265293
Set type: disease
Association: gene-disease associations curated from genetic association studies
Measurement: genetic association by data aggregation from genome-wide association and other genetic association studies

Genes (28):
- ANXA13 (annexin A13)
- CAV2 (caveolin 2)
- CCL20 (C-C motif chemokine ligand 20)
- DCTN3 (dynactin subunit 3)
- FLNA (filamin A)
- FOSL1 (FOS like 1, AP-1 transcription factor subunit)
- G3BP1 (G3BP stress granule assembly factor 1)
- IFNG (interferon gamma)
- IL10 (interleukin 10)
- IL2 (interleukin 2)
- IL21 (interleukin 21)
- IL4 (interleukin 4)
- IL6 (interleukin 6)
- ITGB6 (integrin subunit beta 6)
- MADD (MAP kinase activating death domain)
- MAP3K7 (mitogen-activated protein kinase kinase kinase 7)
- PCNT (pericentrin)
- PPIA (peptidylprolyl isomerase A)
- RTN1 (reticulon 1)
- RTN4 (reticulon 4)
- SAT2 (spermidine/spermine N1-acetyltransferase family member 2)
- SEA (S13 erythroblastosis (avian) oncogene homolog)
- SLC38A2 (solute carrier family 38 member 2)
- SPECC1 (sperm antigen with calponin homology and coiled-coil domains 1)
- ST3GAL4 (ST3 beta-galactoside alpha-2,3-sialyltransferase 4)
- TAB2 (TGF-beta activated kinase 1 (MAP3K7) binding protein 2)
- TACR2 (tachykinin receptor 2)
- ZFYVE9 (zinc finger FYVE-type containing 9)
